# IL9

Organism: Mus musculus
Source: NetPath, Enrichment Map gene sets
Note: members projected from human orthologs

Genes (8):
Il9r Kat5 Mapk1 Mapk3 Stat5a Stat5b Stat6 Tyk2
